# periodic partitioning (GO:0007365)

Organism: Drosophila melanogaster
Source: FlyEnrichr library GO Biological Process 2018
Set type: genes annotated to a Gene Ontology biological process

Genes (47):
- hop (hopscotch)
- wg (wingless)
- stan (starry night)
- sgl (sugarless)
- wls (wntless)
- lgs (legless)
- sfl (sulfateless)
- pygo (pygopus)
- fz2 (frizzled 2)
- run (runt)
- Apc2 (Adenomatous polyposis coli 2)
- hry (hairy)
- fu (fused)
- Egfr (Epidermal growth factor receptor)
- hh (hedgehog)
- Dcr-1 (Dicer-1)
- AGO1 (Argonaute-1)
- nkd (naked cuticle)
- odd (odd skipped)
- en (engrailed)
- ftz-f1 (ftz transcription factor 1)
- gsb-n (gooseberry-neuro)
- dlp (dally-like)
- Apc (APC-like)
- lilli (lilliputian)
- bcd (bicoid)
- sob (sister of odd and bowl)
- dally (division abnormally delayed)
- kn (knot)
- ftz (fushi tarazu)
- Axn (Axin)
- Cow (Carrier of Wingless)
- rasp (rasp)
- prd (paired)
- sgg (shaggy)
- arr (arrow)
- gsb (gooseberry)
- fz (frizzled)
- frc (fringe connection)
- AGO2 (Argonaute 2)
- SoxN (SoxNeuro)
- eve (even skipped)
- dsh (dishevelled)
- ci (cubitus interruptus)
- rdx (roadkill)
- arm (armadillo)
- pan (pangolin)
